Organism: Homo sapiens
Source: Enrichr library BioPlex 2017
Set type: proteins that physically interact with the named protein or belong to its complex
Resource: http://bioplex.hms.harvard.edu/

Genes (10):
- AIFM1 (apoptosis inducing factor mitochondria associated 1)
- C17orf75 (chromosome 17 open reading frame 75)
- CHRM4 (cholinergic receptor muscarinic 4)
- FAS (Fas cell surface death receptor)
- FGF8 (fibroblast growth factor 8)
- HLA-B (major histocompatibility complex, class I, B)
- RNF19B (ring finger protein 19B)
- SNX21 (sorting nexin family member 21)
- TXNIP (thioredoxin interacting protein)
- ZNF397 (zinc finger protein 397)

Set: FAM91A1
